Ovarian carcinoma
Homo sapiens, miEAA, MNDR precursor

microRNAs (13):
- hsa-mir-761
- hsa-mir-34c
- hsa-mir-222
- hsa-mir-101-1
- hsa-mir-182
- hsa-mir-93
- hsa-mir-148b
- hsa-mir-372
- hsa-mir-192
- hsa-mir-215
- hsa-mir-30a
- hsa-mir-194-1
- hsa-mir-34b
